Organism: Mus musculus
Source: Gene Ontology annotations
Aspect: biological process
Evidence codes: IGI genetic interaction; IMP mutant phenotype

Genes annotated directly (12):
- Ets2 (Ets proto-oncogene 2, transcription factor): acts upstream of or within, IMP PMID:23552073
- Foxa2 (forkhead box A2): acts upstream of or within, IMP PMID:11291865 | involved in, IMP PMID:11291865
- Gdf3 (growth differentiation factor 3): acts upstream of or within, IMP PMID:16368929
- Hhex (hematopoietically expressed homeobox): acts upstream of or within, IGI with Nodal PMID:21445260; IMP PMID:21445260
- Lhx1 (LIM homeobox protein 1): acts upstream of or within, IMP PMID:11291865 | involved in, IMP PMID:11291865
- Lrp6 (low density lipoprotein receptor-related protein 6): acts upstream of or within, IGI with Wnt5a PMID:19795512
- Nodal (nodal growth differentiation factor): acts upstream of or within, IGI with Hhex PMID:21445260
- Otx2 (orthodenticle homeobox 2): acts upstream of or within, IMP PMID:11291865 | involved in, IMP PMID:11291865
- Prickle1 (prickle planar cell polarity protein 1): involved in, IMP PMID:19706528
- Srf (serum response factor): acts upstream of or within, IMP PMID:9799237
- Wnt5a (WNT family member 5A): acts upstream of or within, IGI with Lrp6 PMID:19795512
- Zic3 (zinc finger protein of the cerebellum 3): involved in, IMP PMID:16397896

GO term: primitive streak formation
The developmental process pertaining to the initial formation of the primitive streak from unspecified parts. The primitive streak is a ridge of cells running along the midline of the embryo where the mesoderm ingresses. It defines the anterior-posterior axis.
Identifier: GO:0090009
Parent terms: is a anatomical structure formation involved in morphogenesis; part of gastrulation with mouth forming second; part of anterior/posterior axis specification
